# sodium ion transport

Organism: Danio rerio
Source: Gene Ontology annotations
Aspect: biological process
Evidence codes: IBA biological aspect of ancestor; IDA direct assay; IEA electronic annotation; IMP mutant phenotype

The directed movement of sodium ions (Na+) into, out of or within a cell, or between cells, by means of some agent such as a transporter or pore.

Genes annotated directly (7):
- ca2 (carbonic anhydrase 2): acts upstream of or within, IMP PMID:18322140
- rhcgl1 (Rh family, C glycoprotein, like 1): acts upstream of or within, IMP PMID:21832207
- slc12a10.2 (solute carrier family 12 member 10, tandem duplicate 2): acts upstream of or within, IMP PMID:19279294
- slc13a1 (solute carrier family 13 member 1): acts upstream of or within, IDA PMID:18544660
- slc5a12 (solute carrier family 5 member 12): involved in, IBA
- slc5a6a (solute carrier family 5 member 6a): involved in, IBA
- slc5a8l (solute carrier family 5 member 8, like): involved in, IBA

Genes annotated directly: involved in, IEA (19):
- scn12aa (sodium channel, voltage gated, type XII, alpha a)
- asic1b (acid sensing ion channel subunit 1b)
- asic1c (acid-sensing (proton-gated) ion channel 1c)
- slc9a6a (solute carrier family 9 member A6a)
- scn4aa (sodium channel, voltage-gated, type IV, alpha, a)
- slc9a1a (solute carrier family 9 member A1a)
- asic1a (acid sensing ion channel subunit 1a)
- atp1b2a (ATPase Na+/K+ transporting subunit beta 2a)
- asic4a (acid sensing ion channel subunit family member 4a)
- scn3b (sodium channel, voltage-gated, type III, beta)
- slc9a7 (solute carrier family 9 member 7)
- asic2 (acid sensing ion channel subunit 2)
- scn1lab (sodium channel, voltage-gated, type I like, alpha b)
- scn8ab (sodium channel, voltage gated, type VIII, alpha subunit b)
- atp1b4 (ATPase Na+/K+ transporting family member beta 4)
- scn8aa (sodium channel, voltage gated, type VIII, alpha subunit a)
- asic4b (acid sensing ion channel subunit family member 4b)
- scn4ab (sodium channel, voltage-gated, type IV, alpha, b)
- slc9a2 (solute carrier family 9 member 2)

Further genes annotated to more specific terms (61):
- atp1a3a (ATPase Na+/K+ transporting subunit alpha 3a)
- cacna1fa (calcium voltage-gated channel subunit alpha1 Fa)
- cnnm4b (cyclin and CBS domain divalent metal cation transport mediator 4b)
- hcn2b (hyperpolarization activated cyclic nucleotide gated potassium and sodium channel 2b)
- hcn3 (hyperpolarization activated cyclic nucleotide gated potassium channel 3)
- hcn4 (hyperpolarization activated cyclic nucleotide gated potassium channel 4)
- hcn4l (hyperpolarization activated cyclic nucleotide-gated potassium channel 4l)
- klhl3 (kelch like family member 3)
- nalcn (sodium leak channel, non-selective)
- pkd2 (polycystic kidney disease 2)
- pkd2l1 (polycystic kidney disease 2-like 1)
- si:ch211-117c9.5 (si:ch211-117c9.5)
- si:ch211-132b12.2 (si:ch211-132b12.2)
- si:ch211-132b12.3 (si:ch211-132b12.3)
- si:ch211-132b12.6 (si:ch211-132b12.6)
- si:ch211-283g2.1 (si:ch211-283g2.1)
- slc12a1 (solute carrier family 12 member 1)
- slc12a10.3 (solute carrier family 12 member 10, tandem duplicate 3)
- slc12a2 (solute carrier family 12 member 2)
- slc12a3 (solute carrier family 12 member 3)
- slc13a4 (solute carrier family 13 member 4)
- slc13a5a (solute carrier family 13 member 5a)
- slc13a5b (solute carrier family 13 member 5b)
- slc17a6a (solute carrier family 17 member 6a)
- slc17a6b (solute carrier family 17 member 6b)
- slc17a8 (solute carrier family 17 member 8)
- slc20a1a (solute carrier family 20 member 1a)
- slc20a1b (solute carrier family 20 member 1b)
- slc24a1 (solute carrier family 24 member 1)
- slc24a2b (solute carrier family 24 member 2b)
- slc24a3 (solute carrier family 24 member 3)
- slc24a4a (solute carrier family 24 member 4a)
- slc24a4b (solute carrier family 24 member 4b)
- slc34a1a (solute carrier family 34 member 1a)
- slc34a1b (solute carrier family 34 member 1b)
- slc34a2b (solute carrier family 34 member 2b)
- slc38a2 (solute carrier family 38 member 2)
- slc41a1 (solute carrier family 41 member 1)
- slc4a10a (solute carrier family 4 member 10a)
- slc4a10b (solute carrier family 4 member 10b)
- slc4a4a (solute carrier family 4 member 4a)
- slc4a4b (solute carrier family 4 member 4b)
- slc4a7 (solute carrier family 4 member 7)
- slc4a8 (solute carrier family 4 member 8)
- slc5a10 (solute carrier family 5 member 10)
- slc5a9 (solute carrier family 5 member 9)
- slc60a2b (solute carrier family 60 member 2b)
- slc6a14 (solute carrier family 6 member 14)
- slc6a15 (solute carrier family 6 member 15)
- slc6a17 (solute carrier family 6 member 17)
- slc6a19a.2 (solute carrier family 6 member 19a, tandem duplicate 2)
- slc6a1a (solute carrier family 6 member 1a)
- slc6a2 (solute carrier family 6 member 2)
- slc6a22.1 (solute carrier family 6 member 22, tandem duplicate 1)
- slc6a6a (solute carrier family 6 member 6a)
- slc6a8 (solute carrier family 6 member 8)
- slc8a2a (solute carrier family 8 member 2a)
- slc8a2b (solute carrier family 8 member 2b)
- slc8a3 (solute carrier family 8 member 3)
- tpcn1 (two pore segment channel 1)
- zgc:158427 (zgc:158427)

Identifier: GO:0006814
Synonyms: sodium transport
Parent terms: is a metal ion transport
Child terms with annotated genes: renal sodium ion transport (1); sodium ion transmembrane transport (82)
